GO term: oxidoreductase activity, acting on a sulfur group of donors, oxygen as acceptor
Species: Arabidopsis thaliana
Database: Gene Ontology annotations
Description: Catalysis of an oxidation-reduction (redox) reaction in which a sulfur-containing group acts as a hydrogen or electron donor and reduces oxygen.
Identifier: GO:0016670
Synonyms: oxidoreductase activity, acting on sulphur group of donors, oxygen as acceptor
Parent terms: is a oxidoreductase activity, acting on a sulfur group of donors
Child terms with annotated genes: prenylcysteine oxidase activity (1); sulfite oxidase activity (1); thiol oxidase activity (5)
Aspect: molecular function
Evidence codes: IEA electronic annotation

Genes annotated directly (1):
- FCLY (farnesylcysteine lyase): enables, IEA

Further genes annotated to more specific terms (6):
- ERO1 (endoplasmic reticulum oxidoreductins 1)
- ERO2 (endoplasmic reticulum oxidoreductins 2)
- Erv1 (Erv1/Alr family protein)
- QSOX1 (quiescin-sulfhydryl oxidase 1)
- QSOX2 (quiescin-sulfhydryl oxidase 2)
- SOX (sulfite oxidase)
